phosphoprotein phosphatase activity (GO:0004721)
Danio rerio, FishEnrichr library GO Molecular Function 2018

Set type: genes annotated to a Gene Ontology molecular function

Genes (73):
cdc14aa, cdc14ab, cdc14b, cdc25b, cdc25d, cdkn3, ctdnep1a, ctdnep1b, ctdsp1, ctdsp2, ctdspl2a, ctdspl2b, ctdspl3, ctdspla, ctdsplb, dusp1, dusp10, dusp12, dusp16, dusp2, dusp23a, dusp23b, dusp29, dusp3a, dusp3b,
dusp4, dusp5, dusp6, dusp7, dusp8a, dusp8b, eya1, eya2, eya3, eya4, lhpp, mtmr2, pald1a, pald1b, pdxp, pgp, phlpp1, ppef1, ppef2a, ppm1f, ppm1h, ppm1kb, ppp2r1ba, ppp2r1bb, ppp2r2aa,
ppp2r2ab, ppp2r2ba, ppp2r2bb, ppp2r2ca, ppp2r2cb, ppp2r2d, ppp4r1l, ppp5c, ptp4a1, ptp4a2a, ptp4a2b, ptp4a3a, ptpdc1a, ptpdc1b, ptpn11a, shoc2, si:ch211-195b15, si:ch211-251p5, si:dkey-175m17, si:dkey-1h4, timm50, ublcp1, zgc:77752
